# negative regulation of protein localization to cell cortex

Organism: Macaca mulatta
Source: Gene Ontology annotations
Aspect: biological process
Evidence codes: IEA electronic annotation

Any process that stops, prevents or reduces the frequency, rate or extent of protein localization to cell cortex.

Genes annotated directly (1):
- SAPCD2 (suppressor APC domain containing 2): involved in, IEA

Identifier: GO:1904777
Synonyms: down regulation of protein localisation to cell cortex; down regulation of protein localization to cell cortex; down-regulation of protein localisation to cell cortex; down-regulation of protein localization to cell cortex; downregulation of protein localisation to cell cortex; downregulation of protein localization to cell cortex
Parent terms: is a negative regulation of protein localization to cell periphery; is a regulation of protein localization to cell cortex
Regulates: negatively regulates protein localization to cell cortex
